GFI1 (growth factor independent 1 transcriptional repressor) (part 4 of 5)
Homo sapiens, GTRD 20.06

Method: at least one ChIP-seq meta-cluster of the factor in the promoter, -1000 to +100 bp from the transcription start site

Bound genes, continued:
ACLY, LRRC34, LRRC46, POLR2J3-UPK3BL2, ADA, RAB11A, OFD1, EXTL2, PRUNE2, UBXN1, SNORD18C, PNMT, PHLDB2, DNM1L, TBL1XR1, ENSG00000226435, TMEM132A, AL132657.2, RPL15, ENSG00000231675, ADD1, ENSG00000231920, IBSP, CASP9, MAF1,
ENSG00000225046, PGM1, PLK2, ZNF582-DT, GPX5, SLC25A24, CDIPTOSP, HBQ1, PKD2L2, CRAT, RNU6-7, CHD7, YIF1B, RPS18, ANKRD49, PRPF40B, AC105924.1, AC040914.1, PLA2G15, UBE2B, MTRFR, GDF5, AL136985.2, GDPGP1, ELOVL2-AS1,
GNGT2, SNRPB2, SCNN1D, ENSG00000262831, EFCAB14-AS1, NLRP1, MFAP4, TAF6L, C9orf43, RAP2C-AS1, PARD3B, HDAC1, MAZ, LYPD5, TM2D2, MOAP1, CENPA, ATP1A1, KLHDC1, LOC124900558, IGFL4, FUCA1, ST7-OT4, KATNAL2, ENSG00000251015,
TXNIP, AL034428.1, PCDHB10, LOC107986777, DNMT3A, ENSG00000228007, COX7A2L, H2BC11, SOCS2, MICAL3, ETV4, RPS3A, ALG5, MAPRE3-AS1, AFDN, AC026726.1, LINC01931, HPS1, ITPRIPL2, NOS1AP, CNGA1, LRP1, SRRM1, AL355297.3, ENSG00000236643,
FAM219A, SMC1A, ENSG00000167459, RPS15, IL2RG, YIF1A, MCM7, KLHDC9, EXT1, CNTN5, ENSG00000269476, DLGAP2, EFCAB11, PLPPR3, IKZF2, ENSG00000280987, ITGAM, VTA1, HMGB2, PIK3C3, CIC, CLDN12, GUCY1B1, ARK2N, ENSG00000214289,
AC243960.3, ENSG00000213467, SMIM19, PRRX1, FAM216A, AC239868.3, AL157832.1, HDGF, AC008543.5, PCP4, AC005632.3, AC000068.2, MPZL3, LOC101926964, IL1R1, H2AZ2-DT, RN7SKP288, GPR107, TGIF1, BYSL, UIMC1, RPL26L1-AS1, MARCHF4, LOC124904039, TASOR2,
ABCA15P, ENSG00000219702, MRPL4, STK40, ATF6B, ENSG00000234060, AL390195.1, HAUS1, RAB7A, ITGAV, RBM7, SLC16A12-AS1, RAD51C, CD247, ATF1, CKAP2L, ENSG00000273674, CRABP1, SAT2, CIDECP1, MYO1D, HNRNPA0, RN7SKP186, MTRF1L, TMEM116,
ENSG00000253299, ENSG00000267794, PAQR9-AS1, ADAMTSL5, DNA2, ACCS, H3C9P, FRG1, SDK2, RHOT1, DENND11, DDA1, CHMP2B, YOD1, AC048344.4, ZHX3, FCHSD1, DSE, PDZD8, ENSG00000270780, BPHL, AFF3, SLC39A10, MIR4530, ZNF503,
NEURL4, CORO2A, TIMMDC1, RP9, GUCD1, ICE2, LINC00310, STX3, ZNF195, TSEN2, NRCAM, ENSG00000279665, ENSG00000240291, AC092142.2, TCIRG1, ENSG00000278893, ZFP28, TMEM89, SLC31A1, CEBPZ, HSPA8, COQ5, LINC02552, LINC01629, SLC60A1,
PREPL, ENSG00000267905, ASH1L, RGMB-AS1, SPIRE1, ZNF879, SENP2, LOC124900201, C1QTNF7, ING4, AC022146.2, TMEM263, ENSG00000226243, DDX56, MIR100HG, ZBTB20, ENSG00000261427, CFL2, ARHGAP36, MIR4679-1, HIST1H3C, PGGT1B, TTN, CCDC110, AL355581.1,
KPNA2, TRIM24, IPO11, TRIM60, MIR202HG, HOOK3, NOXA1, RAB29, PHB1, BRCA2, USP50, ENSG00000266155, RILPL2, KCNH1, DNAJC27-AS1, PPP4R3B, FOXJ2, NLRP12, SEMA4F, CABS1, RPL22L1, KLHDC10, ENSG00000242529, H2BC8, YY1,
EPHB1, COX8A, CHST2, RIC8A, MIR4433A, AURKA, ENSG00000171570, BAIAP2, ASCL3, ATG12, MALSU1, ATOX1, MAGIX, PIF1, AL358472.4, RANGRF, DARS1, SLC26A4, ENSG00000203497, ALDH5A1, ENSG00000224751, RCC1L, ANXA8L1, PARD3, TMCC1,
LPCAT4, GALNT6, CCNO-DT, LYZ, GRIN2C, EVI2A, CDC42SE1, GARIN5A, CTSG, CALCOCO2, FIG4, SPAG7, ENSG00000227910, RABIF, TCOF1, GCOM1, USP6NL, PLAAT4, DCAF12, FCGRT, LMNB1, CDR2-DT, SEC63, CES2, PEX39,
ENSG00000246575, CLPTM1L, SNORD14D, AC087623.1, FAM135A, ADGRL2, GATC, PIP5K1C, AC048382.6, AL138831.2, FMR1, TRPC7, WASHC2FP, ENSG00000228956, NDUFV1, ENSG00000268889, TTK, ATP5IF1, LTBP3, LINC02391, SAYSD1, POLM, RYR2, LMAN1, STXBP3,
TRIM7, ZNF668, MAD2L2, MECR, MAST1, RN7SL705P, AC020743.2, NMT2, ARHGAP45, PAWR, SMIM2-AS1, SHISA3, RUVBL1, SEMA3F, TRIAP1, TOP3A, CPE, SLC4A2, WDTC1, RPL21P78, ZNF274, KIF5A, ENSG00000227397, ENSG00000279473, MIER1,
ENSG00000244153, NEDD8, EIF3E, CDC42EP1, LOC124901405, PEG3, RCBTB1, STRADB, ATAD3B, ST3GAL3, AC092803.1, INTS3, ENSG00000240298, ENSG00000236539, ENSG00000204791, ACBD5, GOLGA7, CTSO, NAMPT-AS1, CPQ, AC009118.2, PRELID3BP5, C2orf76, RIMS2, U47924.2,
ENSG00000223768, MIR199A2, FAM149B1, ENSG00000254027, MTMR12, EMC10, WDR54, HDAC4-AS1, CFAP144, RNF183, LARP7, FRMD4A, MIR30B, LINC00881, ZEB1, ENSG00000260170, CLVS1, VPS53, PDE7A, KRTAP10-4, RGS12, OR1F2P, WWP1, PCDHGA10, RCVRN,
ZNF536, MIR4428, SUSD4, SFXN5, URB2, ENSG00000196741, RAB26, RELL1, AP5M1, RNPEP, ALG1, ARHGAP30, RNA5SP477, KIAA1755, IDH1, CRTC3-AS1, PSD4, AL365356.3, TMOD4, ELMO3, ATF7-NPFF, SOS1, LINGO1, VRTN, LOC101927495,
TXNRD2, TTC4, TSLP, NPL, CYTH1, CEMIP2, GHR, ZNF165, TEX56P, AC006027.1, ENSG00000283321, CPXM1, LOC729732, SHFL, ENSG00000270412, AC067930.1, SEZ6L2, MID1, TACC3, RNF25, BNIP1, PMM1, RNA5SP243, FAABTP, NMRK1,
ACAD11, ENSG00000256176, RNU11, NBPF12, IL18, ENSG00000250646, RPS20P31, CLDN10, LRRC52-AS1, METTL1, NECTIN2, TMEM266, THAP5, ARHGEF11, SLC35E4, ENSG00000200084, ELL3, TMEM232, ZBTB8A, INVS, AC004825.2, ATP6V0A2, ENSG00000276784, CHD8, TRIM62,
HM13-IT1, DENND6B, PRDM13, ESYT2, INSIG1, SLC8B1, ENSG00000227465, ENSG00000237522, IRAK3, APOLTP, AL160290.1, PKP3, DLL1, PPP1R13B, WDR82, ENSG00000253216, NAA20, LILRB3, IL21R, ABCA4, COPZ1, VPS18, RPP14, CRYZL1, DNAJB1,
COPG2, NOSIP, ENSG00000270132, ZIM2, SYT7, RPL29, ENSG00000229282, MTFR1L, NTRK1, IFT70A, DUSP22, STIM2-AS1, AHCYL1, LINC01864, ENSG00000274949, KAT6A, RECQL, AL158835.2, ENSG00000249209, SERF2, FADS1, AVL9, RNF187, UBE2O, FAM47E,
CAMTA1, KLF13, MS4A6A, MRGPRX2, AP3B2, SPZ1, DNM1, LINC01426, DNLZ, IRGQ, LINC02833, ENSG00000268995, USP47, ACAT2, ENSG00000262691, ENSG00000270562, H2BC4, PRSS23, XPO5, ZNF699, AL353771.1, ENSG00000278999, DPP3, AC021180.1, APEH,
OCRL, ENSG00000258036, CIT, MIR5696, YBEY, LAPTM4A, PEX2, ARHGAP5, ZNF140, SPOP, ENSG00000279029, AC127522.1, MYB, EHD2, VCPIP1, PSME2, TDP2, ENSG00000225745, KCNK18, TMEM131, TNPO3, NECTIN1, PCED1B, MPLKIP, SLC30A10,
NUDT5, STYK1, MIEN1, RGS14, AHRR, NDUFC1, ENSG00000270665, SACK1A, ENSG00000196951, RBM28, ITPK1, NUDT7, EEA1, ENSG00000273106, LINC02029, RNASE8, RPUSD2, ELMO1, WDR12, THUMPD2, ENSG00000234398, AL691432.2, SPECC1L-ADORA2A, MIR4767, TMEM33,
SNHG12, STARD4, MEFV, M1AP, TMEM183A, TMX4, ARHGEF9, NOP16, PPARGC1B, AC110769.2, ENSG00000240050, LINC00926, ADISSP, NFATC3, METTL25, EIF6, CMTM7, CD84, PRKG1-AS1, MPP2, LONRF1, ENSG00000272346, AP2B1, CALCRL, AC009495.3,
TC2N, MTA2, ADAT3, ZNF551, MIR7155, HIF3A, LIX1, IFNGR2, WNK3, AGFG1, KDM2B, RN7SKP276, ENSG00000213228, RN7SL510P, PGD, ENSG00000279708, TMEM14C, LZTR1, AC011495.2, ENSG00000267487, AC084035.1, STAT1, ENSG00000253395, APOL2, SYPL2,
RBBP8, AC020931.1, AC022784.3, DGLUCY, RMRP, ENSG00000256100, ART5, DCTN4, TUBGCP5, ENSG00000272710, CDC16, COL19A1, GIT1, LINC01176, CD200R1, PACC1, AC064807.3, TSLIG3B, LINC03043, SYNGR4, TMEM128, SLC4A1AP, AF213884.3, THAP2, SNRNP200,
FXYD5, DNAI7, LGR6, EIF2B4, AGA, GAB1, ARID4A, EIF2B2, EFNA2, AC011611.2, COX20, AP4B1, SNRNP48, NDUFAF4, MGC27382, ENSG00000257060, ISOC1, ASF1A, HROB, EVX2, KTN1, RUFY3, DAD1, ITPR2, GKAP1,
RAB39A, TEX36-AS1, GPATCH11, ENGASE, RTKN2, PUM2, GLT8D2, MPDU1-AS1, PRKAR2A-AS1, AL512444.1, ENSG00000283619, SS18L2, BCAT2, NSMCE1, DHDDS, LRFN5, ZNF221, HSPA1B, DST, RAB11FIP5, ENSG00000276805, ANKRD20A3P, REXO4, OS9, PXN,
QTRT2, ENSG00000201395, WEE2-AS1, DYNLL2-DT, ENSG00000174403, ENSG00000253178, ANKRD29, AC092484.1, NDUFB1, CACYBP, DCUN1D2, AFF4-DT, SLC25A15, GUF1, AC112503.2, RIDAP1, PKP4, EEF2K, ZNF721, MTCYBP18, GMDS-DT, TMSB4X, SDHAP1, ZBTB11-AS1, AK5,
AL031775.2, CNTFR-AS1, NATD1, PCF11, SKIC3, SAMD13, MILR1, LMAN2L, AC099508.1, BTBD10, TIMM8B, TCTN3, GRK6, PUM3, ENSG00000257818, MIR3195, KCNJ4, GRPEL1, RNU1-38P, FAM241A, OIT3, ORC1, TRIB3, TAF5L, MDH1,
RNF8, POMT2, FLT1P1, TMT1A, LINC02944, IGDCC4, KCTD4, USP21, C10orf95-AS1, RPAP1, ANAPC13, AL121845.4, AC018653.3, THAP12, MTHFD2P1, ARPC1B, ATRAID, PARP6, RAP1GAP2, BOLL, MIR3158-1, ENSG00000281613, ANXA6, ERLEC1, IGSF9,
CLEC12A, ABCD3, CREBL2, LINC01825, PURG, RNU6-1231P, ENSG00000272297, BRME1, AC092068.2, DNAJB4, SIRT7, GDAP2, ZP3, ENSG00000225779, H2AC15, SRRM5, DRC8, PGAP6, CCL13, MANCR, ARHGAP33, OVOS2P, RPL11, ENSG00000230530, ENSG00000184414,
H2AC10P, CSMD1, RNF213-AS1, SVEP1, RIGI, RNA5SP89, CD59, AC021242.3, AZGP1P1, PDZD7, POLR3F, ZNF606-AS1, AC079148.1, CCDC154, ANKRD37, NCAPD2, SRPRA, COPS5, COX16, ENSG00000235818, ECI2-DT, HHIP-AS1, GPHRA, MRPS17, RAB18,
MAPK1IP1L, VN1R106P, TMEM237, MIR320C1, XYLT2, KMO, PHOX2B, PRODH2, AL133230.1, FADS3, SMARCA2, SLC27A6, ANKRD23, RABGAP1, NETO2, AL445531.1, FXR2, ZMAT3, PPP1R13B-DT, PCSK7, AL138899.1, UROS, RRM2, GPR166P, ENSG00000240216,
PPID, XPNPEP1, PCNP, H2BC7, SLC25A46, BTK, SH3BP5, CAND1, ENSG00000249740, SLA, ENSG00000247872, MS4A7, ZBED4, ZNF266, MFHAS1, H1-4, HSDL2, METTL13, RN7SL301P, PNPLA3, ENSG00000265008, ENSG00000274256, FBXO3, ENSG00000279719, CHERP,
PIGO, LOC124900366, SNW1, ZDHHC5, LOC100130602, MIR4512, ENSG00000279259, AP001922.6, PTGER2, LINC03095, ENSG00000234713, ADM5, NAPSA, ENSG00000277583, ZNF490, NLRX1, ANKLE2, SPARC, SAMD14, SDC1, POPDC1-AS1, AC008406.2, ACTR3B, SLC35G2, OR11A1,
AMPH, FCMR, AKR1A1, DOP1B, FTCD, ZNF529, COMMD2, CLHC1, KIAA0319L, ENSG00000225193, MIA3, HDAC7, LINC00964, ADORA3, MAP3K14, PLCB2, SEPTIN8, TIMM9, RPS12P25, DEFB124, LINC00210, HNRNPF, ENSG00000224366, AC008438.2, AC090844.2,
CUEDC1, AP2A2, SEZ6L, AC020978.4, RAB13, AK4, AP003472.2, CACNA1A, ENSG00000248101, PIK3IP1, MCOLN2, RNU1-76P, PSMF1, EPHA3, NME7, MPRIP, MT-TS2, AL357514.1, AC091133.1, ADSL, ADAM1B, KIF5C, ZNF786, ENSG00000227758, THBS3-AS1,
JMJD4, COL4A2-AS2, ARHGEF2-AS1, GSTO2, UBAP2L, CSTF3, PLPP3, AC069285.2, AC007100.1, AC133961.1, AC003973.1, TRIM65, LCP2, CAST, C5orf15, ADARB2, THAP9-AS1, TBP, ZC3HC1, TENM3, MANBA, AC003965.2, POLR2C, IL17RD, PSMB8,
RASSF3, ZNF200, TMUB2, TXNDC12, UBE2QL1, TNFSF15, AIFM2, ZNF391, MEX3C, SMARCA5, AC108463.2, SNORD54, TAF4B, AFMID, DDX18, HDAC11-AS1, FAM171B, AC078802.1, TRAV8-2, ERMARD, AP4S1, ENSG00000226976, ENSG00000213204, COPRS, MKLN1,
LAX1, B4GALT7, ZMAT5, FNDC3A, AC008763.1, S1PR5, ENSG00000235214, FHIP1B, AC005779.2, ENSG00000266561, OTP, ENSG00000251333, MFN1, TPRG1, MAP3K4, SMARCC1, PSD3, LOC107985532, TMEM192, FBXL17, GALNT8, TMBIM6, MIR3663, SDHC, NR1H2,
MAIP1, SCAT1, RN7SK, CEP83, ENSG00000251675, RIIAD1, DRD4, ENSG00000260889, RNU5F-7P, LINC01252, LGALS8, ENSG00000254699, SHANK2, VPS9D1-AS1, MIR3913-1, AL807752.2, FCAMR, GDI1, AMN1-AS1, DCTN6, RAD51D, FKTN, CLMN, MAFG, TEX41,
LOC101927993, RNF207, PPP1R3C, KCNJ2, AC093916.1, NUDT8, UBE2J1, ZNF706, NPY, AL450322.1, LOC124901524, PAAF1, MIR4497, GTF2F1, CENPL, EPHX4, AC112187.3, KMT5AP3, ARMC10, IK, AOAH, IFNAR2-IL10RB, SLC45A4, EP400P1, UMODL1-AS1,
POLD2, ENSG00000283251, CD53, GULP1, ENSG00000253320, KIFC3, GAD2, SERPINB6, MBTD1, ACBD7, GP6, ENSG00000227492, MIR4311, ZNF74, SLC29A1, ENSG00000231294, SGSM2, ITLN2, SLC27A3, SMAD2, CALHM6, MTCL2, STOX2, SCART1, MIR6842,
FMC1-LUC7L2, FSCN3, ECHDC2, SLAIN1, DLST, MAD2L1BP, UBE2L5, RBM6, VPS8, SFXN2, MIR4674, OCIAD2, PCSK6, ACBD4, ACO1, CKS2, TESPA1, CDCA7L, ZNF827, PPFIA3, AL008638.6, HAX1, AC100793.2, CCDC33-AS1, METAP1,
AL031123.2, HRH1, TACR1, LILRB5, AC007923.1, CCDC181, GPATCH3, SBF2-AS1, KIF5B, SIGLEC15, MAPK15, OASL, CCDC74A, ERMP1, RCC2, SAT1-DT, MC5R, ARHGAP29-AS1, ENSG00000251661, CALB2, ARL14EP, DUSP7, CARS2, TMEM202, SNRPA1,
RPL23AP29, ENSG00000255139, ENSG00000231793, ENSG00000268804, ENSG00000279985, SLFN12, TMC8, AC020910.5, DBNL, CPLX1, ENSG00000267047, TMTC1, SGCA, GALNT3, UQCRFS1-DT, YEATS4, ATP12A, AC027682.3, NSMCE2, ENSG00000213370, SARAF, CYB5D2, KRT18P46, OPLAH, AP2M1,
NAA30, PHACTR2, TLN2, ENSG00000176124, FHL1, GCH1, RBM14, MIR6507, UQCR11, ZPBP, ENSG00000259235, TLR4, ENSG00000228175, PCBP2, HAAO, MTHFD2L, LINC01322, QRICH1, FERMT1, CROCC, IGFBP4, SNORA57, AC007881.2, LUC7L2, TMEM263-DT,
AC015813.4, ATG13, IL17REL, AL138831.1, ENSG00000145979, SLC4A8, RMND1, RPL31, FGF9, CDKL1, MIR6799, CNTRL, WWC1, SLC19A2, SSU72-AS1, CDK2, AP003119.1, GSAP, JPT2, SMOC1, DNAH10, GAPDHP51, RNF32, WDR43, PDSS1,
ENSG00000270670, NOVA2, STARD13, ST8SIA6, AC011455.1, TCF12, OLFML2B, NENFP3, ENSG00000250400, CHMP4B, ENSG00000267280, NR2C2AP, NABP2, E4F1, TMA7, NPRL2, TESK1, CERS3, RN7SL320P, ENSG00000283332, AC015802.4, ATP6V1G1P5, POC1A, KIF13B, ZNF343,
PRKDC, PRMT7, LXN, SPTAN1, LOC105377205, G6PC3, DDHD1-DT, HINT1, FBLIM1, SF3B4, FAM78B, EBPL, MBP, LY6G5C, CRY1, MSANTD4, ENSG00000277576, METTL21A, ENSG00000280221, WDR5B, GOLGB1, SIRT3, P2RY8, ADCY8, SLC16A1,
STK32C, PKM, MED23, CD99P1, GALNT7, SYNJ1, AL031848.2, ENSG00000258941, HYLS1, ENSG00000250634, ATG4A, EIF4A1P1, SMTN, NRN1, SNORD50B, ALKAL1, PRORP, ENSG00000226212, CCDC142, SLC35H1, ENSG00000246250, RALYL, TMEM161B, AMER1, RUSC2,
ABI3, ENSG00000213126, ANKRD33, ARSK, ENSG00000280422, AC019133.1, ZNF892, EPC1, ATP5MK, PPP1R35, LINC01132, PNP, HNRNPCL1, AC005840.2, AC012368.1, SLC30A6-DT, TOR4A, NEDD8-MDP1, ALPK1, ATXN1, ITGA2B, MAP2K1, TRIM47, EMC8, RN7SKP254,
UBQLN2, KLHL36, ARHGEF38, AC112907.1, ENSG00000264943, ENSG00000260669, CKMT2-AS1, ENSG00000237138, ATP5PO, IGF1, SIPA1, ANK3, CD300LF, CTSS, LINC02843, SVIL, ENSG00000263963, HIGD1B, B3GAT3, BNIP3L, PPP2CB, NDUFV2-AS1, ALB, KANK3, ZNF696,
TEX264, AP1M1, UQCRH, KCNMA1, LCP1, MIR5787, ZNF692, IDH1-AS1, ENSG00000231265, AC010768.2, WFDC3, DHFR2, SMO, SMIM12, POLD4, TSPYL2, SDHAP4, ENSG00000228430, SH2D2A, ILK, LOC101929488, HDAC4, ARSG, ENSG00000258465, DNPEP-AS1,
SCN1A, AC021860.1, HLCS, AC104389.5, OGDHL, DUSP11, KLK6, TMEM156, ENSG00000004866, PMS2, SAP18P3, SNHG8, EIF3J, EXOC4, KIT, BRI3BP, WDFY3-AS2, RBKS, POLR2M, MOB2, HEG1, FAAP24, TCEANC2, CYBRD1, CMPK1P2,
AL132712.1, TENT2, PNPLA5, GTPBP3, IGKC, AC022364.1, BDH2, PLEC, SNRK, AP002770.1, ZCCHC8, PCED1B-AS1, TRBV28, LRP11, ABCC4, MAP3K10, INTS13, REEP3, CLUH, ENSG00000177738, TTC21B, LAT2, PSD, TCF4, ENSG00000280194,
TRGV9, COMMD3-BMI1, ENSG00000258051, AL161937.1, RAB11B, EPB41L1, RRN3P1, ITGB5, ENSG00000260005, PRKCSH, CRCP, ITSN2, ENSG00000213237, SP6, CCDC127, ENSG00000220804, SUN2, AC069234.1, Y_RNA, RAD23B, H2AC9P, ZBED3-AS1, SLC39A3, TAOK3, GRINA,
LRRC8D, ST3GAL3-AS1, SMC3, EXOSC10, HNRNPA1, AC092068.1, XAF1, ENSG00000232022, UTS2B, RAP2C, AMZ2, TMEM129, DLK2, IQSEC1, AKT2, DNMBP-AS1, AC006299.1, ROPN1L, SLCO4A1, PKIB, CNKSR1, EIF4E, AC022467.1, SUCNR1, ENSG00000213247,
ZNRD2, LACTB, DLEU2, LINC-PINT, DNTTIP2, TEX9, RAB8A, NMRAL1, NUDCD1, CEP170, AC007384.1, SP140L, EEF1AKMT3, LOC101926907, FA2H, CNDP1, CORIN-AS1, KDM6B, XRN1, FPR2, LINC02722, NEO1, AC008735.2, RPL32P22, LINC01431,
CRYZ, PDE6D, ZNF329, NUDT6, AC011939.3, KAT5, CNKSR3, LINC01895, BEST1, SPDYE4, FAM169A, ENSG00000279691, IPPK, ACVR1B, ZNF358, MAST4, ZNF143, AC068724.1, PEDS1, BUD31, NSFL1C, ITGA1, GAPVD1, ENSG00000280155, PDE6G,
CLEC4A, STXBP4, PPP2R5E, NPY1R, ENSG00000279859, THRAP3, LINC01352, FST, IPO4, MPZL1, ENSG00000257489, TNN, IRF4, PEPD, GTSE1-DT, SAXO1, GRHPR, CWC15, ENSG00000223546, GRK3-AS1, AL162408.1, NEK11, CA11, EARS2, ATP8B4,
SCML4, GPR55, MAML1, SCN9A, APPL2, MEGF8, FLAD1, ZNF57, RNU7-170P, ADAMTS3, LRP10, ENSG00000226668, GNPTAB, PGPEP1L, NALCN-AS1, MAPK10, NAV1, POLRMT, NAA50, RN7SKP147, RSBN1, RNU7-143P, ENSG00000269514, EIF2B1, ENSG00000258592,
AC018866.1, ZNF260, CACNA1H, AL049796.1, PTCD2P2, SPCS3, RPS15A, ZNF529-AS1, TRMT1L, MBD5, HADH, ITGB1, RAG2, DHRS4-AS1, ENSG00000213110, KRT8P20, CDCA5, VPS37C, ENSG00000237249, ZNF710-AS1, PCP2, ARL3, RSAD2, ENSG00000226098, TIMM10,
CNIH3, IFT88, TRPM7, FER1L4, MTO1, AL136115.1, NHP2, MIR8077, JUND, FAM117A, LINC02932, RNF7, ERC1, SNX12, NOS3, FHIT, AL445423.1, ENSG00000266707, AC093833.1, GVQW3, ENSG00000242598, GUSB, COA1, RPL10AP4, DCAF4,
AC087273.1, NAP1L5, AC016876.3, ELN-AS1, LACRT, MAP2K4, HOMER3, ANKRD53, RBM38, AC007881.3, ENSG00000269026, MRGPRF, AFF1, GATB, DDHD2, ZNF25, TMCC2, AP3B1, BIRC3, BZW1, GNA12, SPECC1L, C1orf35, ENSG00000225813, RNA5SP298,
KRT87P, ENSG00000259678, DPY19L1, ELF2, MBL1P, NDUFC2, TTL, ZNF469, SOAT2, WASHC4, AL513324.1, SPI1, WNT10A, MRPL58, SNX17, PICK1, ANXA2, PCNX2, HDDC3, CSTF3-DT, TENT5C, AC103952.1, TESC, ENSG00000259273, AP000936.1,
RBL1, ACTN3, CPEB4, AC027682.6, ENSG00000280053, NFYC, ENSG00000280282, MINCR, AC079352.1, LINC00708, IRF3, FENDRR, NUP35, MIR1206, RPL12P22, NLE1, NDUFAF3, LRCH1, EPHX1, AL139286.2, PRKD3-DT, TENM4, IQCK, PPP2R5C, CXorf58,
GRK5-AS1, ENSG00000257883, PSMC3, ALG13, WDR37, AP005121.1, EMC2, OTOP3, NUP62, SLC25A1P5, TRAK1, NARS1, TMED9, ENSG00000233225, ENSG00000281501, EFTUD2, DTX3L, FERMT3, DOCK8, SPAG8, PXYLP1, ENSG00000244879, MAP3K12, ACSS3, THUMPD3-AS1,
TAS1R1, PHACTR3, EXOSC7, GRHL3, AL133387.1, DRAM2, PDE8B, SNORA75, SDC3, THY1, BRSK1, CPNE5, ENSG00000230105, STRN4, TRAPPC11, ENSG00000165121, ATXN1L, HSD17B7P2, TTC28, ZNF641, KAT2B, TTC7B, ENSG00000281205, EIF4A3, DOCK10,
APTX, RIOK2, CFAP410, F2RL3, TTF2, RAB10, C2orf68, FAM3D, LOC105369728, BCKDHA, TXK, LINC01586, ADAM17, ENTREP2, LSP1, PRSS22, GTF2H3, LINC02714, SH3KBP1, TMC7, ENSG00000281162, TRBV13, RN7SKP7, HP, ENSG00000224167,
AC011939.2, KARS1, CLIP1, SERPINB8, GTF2F2P2, ENSG00000238221, ZNF24, AL662791.1, SSBP3, LOC124900375, PRKAR2B, RIPOR3, BPTF, TMEM168, ZNF277, C5orf34, SINHCAF, COCH, SLC35F6, CRB2, PEX19, NEMP2, UBAC2-AS1, PHLDB3, ATP5F1E,
TMCO2, S100A9, SYT5, SUCLG2-DT, RWDD4, PNPT1, SRP14P3, LINC02328, HCRTR1, ENSG00000226242, DENND5B-AS1, AC004908.2, ENSG00000254223, PIGP, VIP, CCDC126, ENSG00000228044, ENOSF1, AC125603.1, FGD5-AS1, SLF2, PCDHGA1, CSTB, MRPS35, AL359764.1,
TRPV2, SNORD32A, CDYL, MBIP, OSBP2, CAPN11, TMEM50A, PHKA2, ENSG00000279119, RNF11, ACTR8, C22orf31, CEP19, NDUFAF8, ENSG00000280440, WASHC2C, ENSG00000261202, AP001432.1, ENSG00000277542, ENSG00000283563, ENSG00000274760, HDAC9, DNTTIP1, PABIR3, ENSG00000223452,
ENSG00000267477, SNORA26, LOC107986277, PIGC, ANGPTL2, EXOG, RP1, GIPC1, IGHV1-3, STX17, USP44, ITPR3, RHOQ, DHX58, IRF9, ABCA5, ENSG00000232815, ENSG00000219088, GDF15, SLC39A6, RNU4-25P, AC093074.1, SEMA6C, ENSG00000250705, ZNF302,
RASGRF1, ADAP1, ENSG00000164393, ENSG00000259738, BIRC7, ENSG00000258077, ZFP14, IGFBP7-AS1, PORCN, POU2F1, RNF14P2, GRPR, PIK3R5, SPACA5, TRAV9-2, TNFSF4, PSMG3-AS1, VARS1, LHB, AC090948.2, HAUS8, AC022098.2, CD22, HBS1L, ZNF12,
ARL11, ENSG00000231378, SEL1L3, RN7SL393P, PDK2, H3P36, ENSG00000275372, SNORD59A, SLC26A10P, RNF220, NKAPD1, GABARAPL2, ANKRD35, VXN, GOLM2, ENSG00000269181, MIR759, SLC33A1, RAB20, ENSG00000225511, KIF26B-AS1, RN7SL778P, CYP3A5, ABHD8, RSPH1,
RAB3IL1, FBXO41, ENSG00000238018, ASIC4, MON2-AS1, HDHD5, ENSG00000230690, LIMK2, SCAF11, AC008667.4, CNPY4, REPS2, ENSG00000224467, PLK3, CRYBG1, AC005307.1, AL135905.1, STAG3, MALRD1-AS1, MATCAP2, ETFRF1, LOC105378482, ENSG00000266904, GXYLT1P7, MALAT1,
CYRIB, ENSG00000279448, MCRS1, MIMS2, RPL7AP44, ENSG00000260874, MRPL19, ENSG00000214559, C2CD3, ENSG00000266473, LRP2BP, DTX4, ZNF25-DT, SLC15A4, AC095057.2, CACNB3, SYAP1, LIMS2, MTCYBP14, RAB33B, FBXL18, TG, ZFTA, MTCO3P46, EFNA4-EFNA3,
DUSP14, ABT1, ST20, DNER, GALE, WASF1, ENSG00000228393, CASP14, ENSG00000267228, FBXL13, TCEAL4, KGD4, ZNF607, TRDMT1, KLHL8, ARHGAP27, EMP3, TSNAXIP1, DSCAML1, NME9, ENSG00000244301, SEMA7A, GPR137C, CCDC191, POU2AF1,
CHMP7, H3P11, VTI1B, ASB10, ATP2B4, CCDC51, CRADD-AS1, SH2B1, GAPLINC, MC3R, ZFAND4, MFNG, OSBPL6, WRAP53, TAF12, FAM13C, FBXL3, USP49, PPHLN1, NIPA2, LINC01505, ENSG00000280369, C1QTNF3, ANKRD63, MINDY1,
CLEC11A, STX4, MRPL35P2, OASL2P, ZNF521, PDE1A, DLGAP4, RNU6-1160P, SYT16, AIRIM, CLDN11, SLPI, CD33, PHOSPHO2, VAPB, AL132857.1, COX7A2, MIR4500HG, GNG5, LURAP1, VPS26B, KIF1B, CCDC157, ZEB1-AS1, ST7-AS2,
RUSF1, FAM229B, NECAB3, ENSG00000256030, CEBPG, BUB1, ZNF460, ARHGEF16, AC018742.1, ENSG00000159239, PLEKHA4, ENSG00000265257, HPSE, LINC02404, DAPK1, AC087289.4, BHMT, TMEM14B-DT, WASHC2A, ENSG00000262728, SLU7, AP003306.2, EMC1-AS1, UPF1, KANSL1-AS1,
SOCS4, EIF2D, ENSG00000258740, TUBAP13, GPC1-AS1, SLC12A7, FAM13A, ITFG2-AS1, DEFA5, ZNF654, IL12A, ING2, PAM, ITPA, LOC100288416, ATP2B1, AC131254.2, FBXO21, ZFP2, MARK1, EXOC2, PNCK, MROH1, B3GNT4, CCDC59,
LOC124902923, NOVA1, MRPS11, WIZ, TLX2, SKA1, PFKFB4, ENSG00000224579, RNU7-126P, PTCH1, ENSG00000224302, LOC100419775, SNORD33, GTF3C6, TRIM2, SYNE4, TRAV36DV7, CFAP96, CLU, RPL7P35, CALR, PTGER3, WHAMM, RNF180, P2RY14,
ENSG00000279164, CREG1, ENSG00000245281, GMIP, ENSG00000255864, LRIG2, LOC124900188, ARL13B, MEMO1, CDC37, ITGA11, ARPC3, C6orf89, SEC23B, PLEKHM3, P2RY6, CITED4, RPL37AP2, CSRP2, SLC7A7, NPHP1, ARHGEF10L, PIGW, CARF, SMIM14,
RNY4P27, YLPM1, ENSG00000237436, ACTR3C, ADGRG3, DACH1, BEND4, ENSG00000131152, LINC00163, TRMT44, FHL2, CGB7, MIR6889, BRD3OS, RPGRIP1, ENSG00000228737, OSMR, ENSG00000225975, ENSG00000278822, RNF150, PET100, TXNRD3, G2E3, ENSG00000276073, LSG1,
AC021739.5, DNAL1, STAG2, ZMYM4, TMEM273, SOCS5, PPIH, PPIL4, RANBP3, TOP2A, RPS15AP23, PTBP1, SLC44A3, USH1G, ZNHIT3, ZC3H15, GNAZ, SVBP, RN7SL33P, SNORA24B, MAOA, LIPH, UBE2D2, MCM6, LRRC40,
ENSG00000186184, MIR616, AC005332.1, ENSG00000220326, FAM76B, CAMSAP1, AC125613.1, TMEM131L, FAF1, SYNJ2, OLR1, CNOT12, LRRC37A15P, SYNE3-AS1, ZFAND3, STAT4-AS1, NEUROG3, SLC12A9, RHOD, DNAJC11, LINC01664, AAMP, BBS7-DT, SCPEP1, CAPN7,
MAP3K8, AC079203.2, RNF111, AAK1, GOLGA3, ENSG00000229840, HMGXB4, ENSG00000235988, LINC00636, MYC, ENSG00000239517, LINC00839, ENSG00000223473, ENSG00000264668, MIOX, ARMC7, ENSG00000220131, UBXN6, POT1, AC107958.3, EXOC6, ZSWIM2, NDUFA6-DT, KLHL32, PRKAG1,
INSIG1-DT, CIRBP, MROH8, MRPS9, ENSG00000279986, IGF2BP2, GNG2, SYNCRIP, LINC02877, LAMA5, DMRTB1, LINC01012, RNU7-194P, CUL4B, FAM193A, RCAN2-DT, NMT1, PBK, LRRD1, ENSG00000259023, SLC23A2, ZNF318, EP300-AS1, LRMDA, CLEC4OP,
OSTM1, RACGAP1, FAM169BP, MTRF1, ENSG00000226314, SPIN4, RPS17P3, ENSG00000205716, EXD3, EGR4, NPLOC4, TP53I13, NAA50P2, NRG1, CDK20, ENSG00000235021, ZDHHC2, ENSG00000282097, SPATA13, SOX6, ENSG00000283485, EFCAB7, TJP2, VPS13A-AS1, ANXA2R,
ENSG00000124593, ACTN4, YAF2, AL162274.2, GLRA2, C12orf60, ILRUN, AC103681.2, HERPUD1, SLC8A1, SYS1, FEN1, RERE, FAM117B, PRDM1, ENSG00000227180, EAPP, FPGT, NOTCH2NLA, HNRNPA1L2, LOXL3, TACC1, MIR6753, AL353743.2, MIR8052,
DUSP2, MTARC2, CHRM3-AS2, MIMT1, UNC79, LOC158434, IGDCC3, TIPARP, ITIH3, H2BC3, HEXA, RPS6KB2, KDM8, ABHD16A, ENSG00000249175, UBFD1, ENSG00000259370, CELF3, ENSG00000228043, NEDD1, DCHS2, ATP13A2, LOC124903931, EIF4E1B, MIR27B,
NR1I2, PEAK3, BBLN, ADPRS, RABGEF1, AC244502.3, S100Z, ZNF511, ENSG00000234983, ZC3H12A, AC009229.1, AC025171.5, MBNL2, CTSE, TSNAX, RBMS1, TUBB, GAS7, ENSG00000271361, SPATS1, PROSER2-AS1, TTC1, DCUN1D1, LINC01300, MAK,
GLI4, PLBD1, ENSG00000203804, MEF2A, AC104472.1, ANK1, ASCC3, GRM8, PXDN, SLIRP, ENSG00000229715, ZNF345, AC007922.1, UQCC6, ENSG00000259459, ST7L, TRAPPC6B, AP000943.1, ENSG00000253364, ENSG00000235237, NUP50-DT, TFIP11, OXR1, LINC03100, PRR11,
CNTN2, NRAD1, AC104187.1, NUP37, OSBPL10, CHRNA7, LINC02731, ENSG00000259826, SNCB, RNF213, PDXK, AL121672.1, PABPC5-AS1, APH1B, SHLD3, RBM4B, ANKRD11, ADAM23, ISG20, CLSTN3, LINS1, AC092634.4, GOLGA2, ATP13A5, PIGT,
KBTBD3, RNU6-797P, DCTN5, NCAM1, SUMO2P19, MT-TL2, ENSG00000271758, SEPTIN7-DT, ANP32B, RNU1-1, UBA1, SMG1P1, SETBP1-DT, WIF1, ENSG00000259300, ZNF518B, RAB21, TADA2B, SPTLC1, RAB35, NAE1, TBCCD1, RNU7-134P, COL23A1, ENSG00000236703,
RN7SL448P, ERGIC3, ACYP2, CCDC86, ENSG00000203395, PBRM1, TMEM38B, NAAA, ENSG00000273297, RASD1, PPP1R16A, NUP205, ZBTB26, TIGD1, AQP11, ABCD2, AC108693.2, MIR1252, RPL23A, LOC645967, PRRT4, RNF212-DT, ZSWIM6, USP12, OSBPL7,
SNORD14C, LDLRAP1, LNX2, MRPL22, ENSG00000249741, TTC31, WASHC5-AS1, SF3B2, DHFR, ENSG00000259577, ENSG00000256843, SLC35B2, ENSG00000249006, NUDT2, CDKAL1, ZCRB1, KCNK4, REV1, KHSRP, TMEM67, WDR70, TSC1, RNU1-30P, MTF1, SERPINB9,
UGT3A2, ENSG00000260565, FTSJ3, ENSG00000257954, RC3H1, NUBPL, NCS1, PLEKHJ1, GPC4, DIXDC1, STK36, TRMT2B, BRD8, CHRNB2, DMAC2, RBP3, ANKRD24, PLTP, DIRAS2, AC000123.1, ENSG00000269737, FTLP9, PGLS, ENSG00000266891, PPIP5K2,
PPDPF, MAPK7, ENSG00000226441, SLC12A2, TM4SF19-AS1, ENSG00000262587, AL121760.1, HSPA14, WDR27, CYP2A7, SLK, SMIM3, AC122688.2, AC009229.3, ALOX5AP, ENSG00000279007, NUGGC, RASSF4, LHFPL7, LMO2, ZNF804A, ZDHHC4P1, ZNF264, LOX, GSN,
ACVR2A, ENSG00000204055, CKAP2, RGS17, SNX8, KIF20B, AC063977.6, GJB3, FAIM, LRRC43, CDR2, RNF19A, FAM24B, ASIC3, RPL24, LOC100507562, SERPINE1, ENSG00000257921, FBH1, NLRP7, MIR933, LINC00243, PPP1R15B, ENSG00000271315, SLC71A2,
ABCG4, C17orf58, TLR5, ZNF32, PLPPR5, AQP9, CAAP1, PLPP5, SP3, NUDT18, RNU6-1299P, PPIA, CFAP161, VPS35L, SNORA18, GMFB, SH3BGRL3, PPFIA4, PECAM1, KLHL35, RNU6-1226P, SH2D3A, RHBDF2, KMT5B, FNDC3B,
CXCR3, EIPR1, LINC01504, ENSG00000259950, PRKCI, AC004477.2, PSCA, AL136181.1, WDR7, GTF2IRD1, AC135048.3, LINC01278, CKS1B, AL359397.1, NIBAN3, BRWD1, ENSG00000255136, CLDN14-AS1, SPAG4, ENSG00000261595, ENSG00000278952, ZNF56P, KNSTRN, MIR153-1, HSD17B6
